Organism: Mus musculus
Source: TransmiR v3, ChIP-seq

Level 1: binding at a predicted promoter (42):
- mmu-mir-101c
- mmu-mir-10a
- mmu-mir-1192
- mmu-mir-12196
- mmu-mir-12197
- mmu-mir-126a
- mmu-mir-130c
- mmu-mir-15b
- mmu-mir-16-2
- mmu-mir-1933
- mmu-mir-1941
- mmu-mir-195a
- mmu-mir-26a-1
- mmu-mir-3084-2
- mmu-mir-3099
- mmu-mir-30c-1
- mmu-mir-30e
- mmu-mir-33
- mmu-mir-339
- mmu-mir-3473d
- mmu-mir-497a
- mmu-mir-497b
- mmu-mir-5615-2
- mmu-mir-5620
- mmu-mir-652
- mmu-mir-6928
- mmu-mir-6951
- mmu-mir-6956
- mmu-mir-6983
- mmu-mir-6992
- mmu-mir-7036b
- mmu-mir-707
- mmu-mir-7073
- mmu-mir-7085
- mmu-mir-713
- mmu-mir-7216
- mmu-mir-7231
- mmu-mir-7666
- mmu-mir-7687
- mmu-mir-7688
- mmu-mir-92b
- mmu-mir-9718

Level 2: binding at a promoter supported by high-throughput data (60):
mmu-let-7a-1, mmu-let-7d, mmu-let-7f-1, mmu-mir-103-2, mmu-mir-106b, mmu-mir-128-1, mmu-mir-1291, mmu-mir-1306, mmu-mir-143, mmu-mir-145a, mmu-mir-148b, mmu-mir-181a-2, mmu-mir-181b-2, mmu-mir-185, mmu-mir-1982, mmu-mir-22, mmu-mir-25, mmu-mir-29a, mmu-mir-29b-1, mmu-mir-301a, mmu-mir-3062, mmu-mir-3067, mmu-mir-3069, mmu-mir-3104, mmu-mir-331,
mmu-mir-343, mmu-mir-3572, mmu-mir-3618, mmu-mir-5100, mmu-mir-5113, mmu-mir-5133, mmu-mir-6352, mmu-mir-6387, mmu-mir-6402, mmu-mir-671, mmu-mir-676, mmu-mir-677, mmu-mir-6910, mmu-mir-6943, mmu-mir-6954, mmu-mir-6987, mmu-mir-6998, mmu-mir-7017, mmu-mir-7021, mmu-mir-7067, mmu-mir-7088, mmu-mir-7089, mmu-mir-709, mmu-mir-7119, mmu-mir-7214,
mmu-mir-7225, mmu-mir-7236, mmu-mir-7648, mmu-mir-7652, mmu-mir-7662, mmu-mir-7a-1, mmu-mir-8106, mmu-mir-8114, mmu-mir-93, mmu-mir-9769

Transcription factor: Pknox1 (Pbx/knotted 1 homeobox)
